# Imaizumi Kuroki syndrome

Organism: Homo sapiens
Source: Enrichr library Rare Diseases AutoRIF ARCHS4 Predictions
Set type: genes associated with a disease
Resource: https://amp.pharm.mssm.edu/geneshot/

Genes (200):
SNPH, NAPB, SLC8A2, MAPK8IP2, GDI1, KCNS1, LYNX1, KCNC1, PLP1, ERMN, ITIH4, DIRAS2, FBXL16, HCN2, NPTXR, SLC6A7, CCK, UNC5A, SULT4A1, SYT7, MAPK8IP1, CYP2E1, ABCA2, SNAP25, TMEM235,
TTYH2, SYNGR1, ITIH1, ADAM11, MAG, PNMA8B, HSD17B6, DGKZ, KCNJ4, SYN1, CPLX2, CLSTN3, CNP, DNAJC6, MAPRE3, APLP1, CALM3, SYN2, PAQR6, BRSK1, CARNS1, NCS1, C9, ARF3, IQSEC3,
TOLLIP, AK5, CEND1, KIAA0513, ITPK1, TMEM151A, FAM131B, PSD, C8B, FBXO2, MTURN, CAMKK2, ORM1, CYP2C9, LGI3, MTND4P20, MAP6D1, GABRD, TPPP, SLC25A23, CAMK2A, GNAO1, RAP1GAP, DNM1, GRIN1,
DNAJB2, GNAT1, NRGN, PLEKHB1, FAIM2, CPLX1, KCNA2, PRKAR1B, OLFM1, HPCA, RUNDC3A, UGT1A4, RIMS3, CADM3, APOA5, SPTBN4, IGSF8, CASKIN1, SLC22A17, SLC17A7, KCNJ9, ATP1A3, RP5-1187M17.10, SEPTIN5, PHYHIP,
PPP2R2C, CFHR5, FAM163B, SLC1A2, BSN, ATP2B2, TMEM151B, OPALIN, CFHR2, PTGDS, ANKRD24, MAPK8IP3, MOBP, HAPLN4, PDZD4, PLEKHH1, AFM, ADGRB2, SNCB, QDPR, GAS7, RP5-966M1.6, YWHAH, KIF5A, C3P1,
RAPGEF4, CAMK2B, STX1B, SLC22A1, NGEF, SLC25A18, RASGRF1, NPTX1, VSNL1, SLC25A47, EPB41L1, RAB6B, GNB1, GPRC5B, C6, STXBP1, HAPLN2, MAT1A, SNAP91, DBNDD2, NCDN, NRXN2, SLCO1B1, B3GAT1, PI4KA,
GABBR1, CHN1, AGAP2, CLIP3, MBL2, KCNH3, PPP3R1, SYP, TEF, SCAMP5, PACSIN1, CHRM1, UNC13A, GPR37, YWHAG, CABP1, FBXO41, HPX, CFHR4, PLG, PHF24, SV2B, HPCAL4, DLG4, KCNQ2,
NDRG2, MAP1A, ADORA1, OGDHL, PRR18, PEX5L, TUBB4A, SLC12A5, F9, KIF1A, KCNT1, CYP2C8, MOG, CA11, LMTK1, C8A, SEPTIN4, RPH3A, SLC6A17, LMTK3, GALNT17, JPH3, KNDC1, IDS, ASPNAT
